Organism: Candida albicans SC5314
Source: Gene Ontology annotations
Aspect: biological process
Evidence codes: IBA biological aspect of ancestor

Genes annotated directly (3):
- CAALFM_C305280CA (uncharacterized protein): involved in, IBA
- FEN1: involved in, IBA
- FEN12: involved in, IBA

GO term: fatty acid elongation, polyunsaturated fatty acid
Elongation of a fatty acid chain into which two or more C-C double bonds have been introduced.
Identifier: GO:0034626
Parent terms: is a fatty acid elongation, unsaturated fatty acid
